19098997-Table1
Homo sapiens, Harmonizome dataset GeneSigDB Published Gene Signatures

Study: PMID:19098997
Link: http://genesigdb.org/genesigdb/signaturedetail.jsp?signatureId=19098997-Table1
Set type: PubMedID
Association: gene-PubMedID associations by PubMedID of publication reporting gene signature
Measurement: association by data aggregation

Genes (15):
NCK2 STAT6 EDF1 RIPOR1 CDKN1C QTRT1 ZNF706 SIPA1 DUSP6 IVNS1ABP RBFOX1 ATP2A3 CDC42EP4 ANXA2P3 PLOD1
